GO term: inositol-1,3,4,5-tetrakisphosphate 5-phosphatase activity
Species: Arabidopsis thaliana
Database: Gene Ontology annotations
Description: Catalysis of the reaction: 1D-myo-inositol 1,3,4,5-tetrakisphosphate + H2O = 1D-myo-inositol 1,3,4-trisphosphate + phosphate.
Identifier: GO:0052659
Synonyms: D-myo-inositol (1,3,4,5)-polyphosphate 5-phosphatase activity; Ins(1,3,4,5)P(4) 5-phosphatase activity; Ins(1,3,4,5)P4 5-phosphatase activity
Parent terms: is a inositol-polyphosphate 5-phosphatase activity; is a inositol tetrakisphosphate phosphatase activity
Aspect: molecular function
Evidence codes: EXP inferred from experiment; IEA electronic annotation

Genes annotated directly (2):
- IP5PI (inositol polyphosphate 5-phosphatase I): enables, EXP PMID:11402208; IEA
- IP5PII (myo-inositol polyphosphate 5-phosphatase 2): enables, EXP PMID:11340187; IEA
